Set: WASH1
Species: Homo sapiens
Database: Harmonizome dataset Pathway Commons Protein-Protein Interactions
Description: WAS protein family homolog 1.  (NCBI Entrez Gene Database, 100287171)
Link: http://www.ncbi.nlm.nih.gov/gene/100287171
Set type: interacting protein
Association: protein-protein associations from low-throughput or high-throughput protein-protein interaction data
Measurement: association by data aggregation

Genes (11):
- UBC (ubiquitin C)
- BECN1 (beclin 1)
- EXOC1 (exocyst complex component 1)
- WASHC2C (WASH complex subunit 2C)
- EXOC8 (exocyst complex component 8)
- WASHC5 (WASH complex subunit 5)
- RNF2 (ring finger protein 2)
- WASHC4 (WASH complex subunit 4)
- CTTN (cortactin)
- BLOC1S2 (biogenesis of lysosomal organelles complex 1 subunit 2)
- EXOC4 (exocyst complex component 4)
